Organism: Mus musculus
Source: Gene Ontology annotations
Aspect: biological process
Evidence codes: IMP mutant phenotype

Genes annotated directly (1):
- Zan (zonadhesin): acts upstream of or within, IMP PMID:20529856

Further genes annotated to more specific terms (3):
- Astl (astacin like metalloendopeptidase)
- Ovgp1 (oviductal glycoprotein 1)
- Zp3

GO term: regulation of binding of sperm to zona pellucida
Any process that modulates the frequency, rate or extent of binding of sperm to the zona pellucida.
Identifier: GO:2000359
Parent terms: is a regulation of cellular process
Regulates: regulates binding of sperm to zona pellucida
Child terms with annotated genes: negative regulation of binding of sperm to zona pellucida (3)
